# Lung_Li07_12genes

Organism: Homo sapiens
Source: GeneSigDB
Tissue: Lung
Study organism: Human
Platform: Custom cDNA Array
Source paper: PMID 17209051, Table11

Table 1. The list of the 12 specific genes whose transcript levels were differentially regulated in the SSRP1 or Spt16 siRNA samples, as identified in supplemental Fig. S1A

Genes (10):
- GLDC (glycine decarboxylase)
- H2AC6 (H2A clustered histone 6)
- H2BC1 (H2B clustered histone 1)
- IGFBPL1 (insulin like growth factor binding protein like 1)
- KRT8 (keratin 8)
- LOXL2 (lysyl oxidase like 2)
- LYPLA1 (lysophospholipase 1)
- MSN (moesin)
- PDGFA (platelet derived growth factor subunit A)
- TOP1 (DNA topoisomerase I)
